# primary ciliary dyskinesia 15

Organism: Xenopus tropicalis
Source: Alliance of Genome Resources disease annotations
Evidence codes: IEA electronic annotation

A primary ciliary dyskinesia that is characterized by autosomal recessive inheritance with inner dynein arm defect, axonemal disorganization, recurrent respiratory infections and has material basis in homozygous or compound heterozygous mutation in the CCDC40 gene on chromosome 17q25.

Associated genes (3):
- ccdc42.2 (coiled-coil domain-containing protein 40 gene 2): implicated via orthology, IEA based on CCDC40 (Hsa)
- ccdc42.3 (coiled-coil domain-containing protein 40 gene 3): implicated via orthology, IEA based on CCDC40 (Hsa)
- ccdc40 (coiled-coil domain 40 molecular ruler complex subunit): implicated via orthology, IEA based on CCDC40 (Hsa)

Identifier: DOID:0110623
Synonyms: CCDC40-related condition; CCDC40-RELATED DISORDERS; CILD15; primary ciliary dyskinesia 15, with or without situs inversus
Parent terms: is a primary ciliary dyskinesia
